pralsetinib
Homo sapiens, DrugCentral

Targets (10):
- DDR1 (discoidin domain receptor tyrosine kinase 1): inhibitor; pIC50 8.7; kinase
- FGFR1 (fibroblast growth factor receptor 1): inhibitor; pIC50 7.96; kinase
- FLT3 (fms related receptor tyrosine kinase 3): inhibitor; pIC50 7.8; kinase
- JAK1 (Janus kinase 1): inhibitor; pIC50 8.66; kinase
- JAK2 (Janus kinase 2): inhibitor; pIC50 7.72; kinase
- KDR (kinase insert domain receptor): inhibitor; pIC50 7.46; kinase
- NTRK1 (neurotrophic receptor tyrosine kinase 1): inhibitor; pIC50 7.24; kinase
- NTRK3 (neurotrophic receptor tyrosine kinase 3): inhibitor; pIC50 8.05; kinase
- PDGFRB (platelet derived growth factor receptor beta): inhibitor; pIC50 7; kinase
- RET (ret proto-oncogene): inhibitor; mechanism of action; pIC50 9.39; kinase
